# intraciliary retrograde transport

Organism: Xenopus tropicalis
Source: Gene Ontology annotations
Aspect: biological process
Evidence codes: IBA biological aspect of ancestor; IEA electronic annotation; ISS sequence or structural similarity

The directed movement of large protein complexes along microtubules from the tip of a cilium (also called flagellum) toward the cell body, mediated by motor proteins.

Genes annotated directly (5):
- dync2li1 (dynein, cytoplasmic 2, light intermediate chain 1): acts upstream of or within, IEA | involved in, IBA
- ift43 (intraflagellar transport 43): acts upstream of or within, ISS | involved in, IBA
- wdr35 (WD repeat domain 35): acts upstream of or within, IEA | involved in, IBA
- ift122 (intraflagellar transport 122): acts upstream of or within, ISS | involved in, IBA
- wdr19 (WD repeat domain 19): acts upstream of or within, IEA | involved in, IBA

Genes annotated directly: involved in, IBA (4):
dynll1 ift140 ttc21a ttc21b

Identifier: GO:0035721
Synonyms: intraflagellar retrograde transport
Parent terms: is a intraciliary transport
